Organism: Homo sapiens
Source: Probes & Drugs

Targets (45):
- ABCB11 (ATP binding cassette subfamily B member 11): biochemical pActivity 4.48
- ADRA1A (adrenoceptor alpha 1A): cellular pActivity 6.06
- ADRA2A (adrenoceptor alpha 2A): biochemical pActivity 5.62; cellular pActivity 5.79
- ADRA2B (adrenoceptor alpha 2B): biochemical pActivity 5.19; cellular pActivity 5.49
- ADRA2C (adrenoceptor alpha 2C): biochemical pActivity 5.46
- ALDH1A1 (aldehyde dehydrogenase 1 family member A1): biochemical pActivity 5.0
- AR (androgen receptor): biochemical pActivity 4.73
- CASP6 (caspase 6): biochemical pActivity 4.94
- DRD1 (dopamine receptor D1): biochemical pActivity 5.8; cellular pActivity 6.18
- DRD2 (dopamine receptor D2): biochemical pActivity 6.51; cellular pActivity 6.33
- DRD3 (dopamine receptor D3): biochemical pActivity 6.38; cellular pActivity 7.0
- ESR2 (estrogen receptor 2): biochemical pActivity 4.61
- FBXO3 (F-box protein 3): biochemical pActivity 5.55
- FFP: biochemical pActivity 4.18
- GAA (alpha glucosidase): biochemical pActivity 4.38
- GLA (galactosidase alpha): biochemical pActivity 4.38
- HIF1A (hypoxia inducible factor 1 subunit alpha): biochemical pActivity 6.0
- HPGD (15-hydroxyprostaglandin dehydrogenase): biochemical pActivity 4.55
- HRH1 (histamine receptor H1): biochemical pActivity 5.36
- HRH2 (histamine receptor H2): biochemical pActivity 5.61; cellular pActivity 5.56
- HTR1A (5-hydroxytryptamine receptor 1A): partial agonist; biochemical pActivity 6.72; cellular pActivity 7.24; drug target
- HTR1B (5-hydroxytryptamine receptor 1B): antagonist; biochemical pActivity 7.1
- HTR1D (5-hydroxytryptamine receptor 1D): antagonist; biochemical pActivity 8.65
- HTR1E (5-hydroxytryptamine receptor 1E): antagonist; biochemical pActivity 6.65
- HTR1F (5-hydroxytryptamine receptor 1F): antagonist; biochemical pActivity 8.2
- HTR2A (5-hydroxytryptamine receptor 2A): antagonist, partial agonist; biochemical pActivity 8.4; cellular pActivity 8.0
- HTR2B (5-hydroxytryptamine receptor 2B): antagonist, partial agonist; biochemical pActivity 8.7; cellular pActivity 9.25; drug target
- HTR2C (5-hydroxytryptamine receptor 2C): partial agonist, antagonist; biochemical pActivity 8.85; cellular pActivity 8.68
- HTR5A (5-hydroxytryptamine receptor 5A): antagonist; biochemical pActivity 7.0
- HTR6 (5-hydroxytryptamine receptor 6): antagonist; biochemical pActivity 6.65; cellular pActivity 6.96
- HTR7 (5-hydroxytryptamine receptor 7): antagonist; biochemical pActivity 7.45; cellular pActivity 7.1
- KDM4E (lysine demethylase 4E): biochemical pActivity 4.72
- KMT2A (lysine methyltransferase 2A): biochemical pActivity 4.58
- MAPT (microtubule associated protein tau): biochemical pActivity 4.65
- MEN1 (menin 1): biochemical pActivity 4.55
- MEX-5: biochemical pActivity 4.8
- PGR (progesterone receptor): biochemical pActivity 4.79
- POS-1: biochemical pActivity 4.92
- RECQL (RecQ like helicase): biochemical pActivity 4.43
- RORC (RAR related orphan receptor C): biochemical pActivity 4.6
- SIGMAR1 (sigma receptor chaperone 1): biochemical pActivity 6.04
- TBXA2R (thromboxane A2 receptor): biochemical pActivity 4.61
- TGR: biochemical pActivity 4.85
- THRB (thyroid hormone receptor beta): biochemical pActivity 4.15
- USP2 (ubiquitin specific peptidase 2): biochemical pActivity 4.95

Compound: methysergide
